Organism: Homo sapiens
Source: Enrichr library PFOCR Pathways 2023
Set type: genes read from a pathway figure of a published paper
Resource: https://pfocr.wikipathways.org/

Genes (29):
- BAX (BCL2 associated X, apoptosis regulator)
- MSH2 (mutS homolog 2)
- TP53 (tumor protein p53)
- APP (amyloid beta precursor protein)
- GRB7 (growth factor receptor bound protein 7)
- MAPK8 (mitogen-activated protein kinase 8)
- RB1 (RB transcriptional corepressor 1)
- GRB2 (growth factor receptor bound protein 2)
- PXN (paxillin)
- EGFR (epidermal growth factor receptor)
- MYC (MYC proto-oncogene, bHLH transcription factor)
- FN1 (fibronectin 1)
- SRC (SRC proto-oncogene, non-receptor tyrosine kinase)
- RAD51 (RAD51 recombinase)
- MMP2 (matrix metallopeptidase 2)
- CRK (CRK proto-oncogene, adaptor protein)
- STMN1 (stathmin 1)
- SP7 (Sp7 transcription factor)
- EIF4EBP1 (eukaryotic translation initiation factor 4E binding protein 1)
- TEK (TEK receptor tyrosine kinase)
- GRB14 (growth factor receptor bound protein 14)
- YAP1 (Yes1 associated transcriptional regulator)
- MAPK14 (mitogen-activated protein kinase 14)
- ERBB2 (erb-b2 receptor tyrosine kinase 2)
- BAD (BCL2 associated agonist of cell death)
- RELA (RELA proto-oncogene, NF-kB subunit)
- STAT3 (signal transducer and activator of transcription 3)
- CTNNB1 (catenin beta 1)
- UNK (unk zinc finger)

Gene set: PMC4417466 F5
Study: PMC4417466
